GO term: regulation of protein localization to centrosome
Species: Homo sapiens
Database: Gene Ontology annotations
Description: Any process that modulates the frequency, rate or extent of protein localization to centrosome.
Identifier: GO:1904779
Synonyms: regulation of protein localisation to centrosome
Parent terms: is a regulation of protein localization
Regulates: regulates protein localization to centrosome
Child terms with annotated genes: negative regulation of protein localization to centrosome (3); positive regulation of protein localization to centrosome (7)
Aspect: biological process
Evidence codes: IBA biological aspect of ancestor; IDA direct assay; IMP mutant phenotype

Genes annotated directly (3):
- CEP72 (centrosomal protein 72): involved in, IMP PMID:26297806; IBA
- RAB11A (RAB11A, member RAS oncogene family): involved in, IDA PMID:20026645
- RAB11FIP3 (RAB11 family interacting protein 3): involved in, IMP PMID:20026645

Further genes annotated to more specific terms (9):
- APC (APC regulator of Wnt signaling pathway)
- BICD1 (BICD cargo adaptor 1)
- CEP250 (centrosomal protein 250)
- GSK3B (glycogen synthase kinase 3 beta)
- MARK4 (microtubule affinity regulating kinase 4)
- NSFL1C (NSFL1 cofactor)
- NUP62 (nucleoporin 62)
- PARD6A (par-6 family cell polarity regulator alpha)
- UBXN2B (UBX domain protein 2B)
